Compound: WAY-621810
Species: Homo sapiens
Database: Probes & Drugs

Targets (11):
- ALDH1A1 (aldehyde dehydrogenase 1 family member A1): biochemical pActivity 6.15
- FBXO3 (F-box protein 3): biochemical pActivity 4.75
- FFP: biochemical pActivity 5.7
- KDM4E (lysine demethylase 4E): biochemical pActivity 4.85
- L3MBTL1 (L3MBTL histone methyl-lysine binding protein 1): biochemical pActivity 4.6
- MAPT (microtubule associated protein tau): biochemical pActivity 5.3
- MCL1 (MCL1 apoptosis regulator, BCL2 family member): biochemical pActivity 5.42
- POLB (DNA polymerase beta): biochemical pActivity 4.5
- RECQL (RecQ like helicase): biochemical pActivity 4.5
- RORC (RAR related orphan receptor C): biochemical pActivity 4.65
- TGR: biochemical pActivity 5.7
